# mosaic variegated aneuploidy syndrome 1

Organism: Xenopus tropicalis
Source: Alliance of Genome Resources disease annotations
Evidence codes: IEA electronic annotation

A mosaic variegated aneuploidy syndrome that is characterized by slow growth before and after birth, shorter than average height, unusually small head size, and an increased risk of developing cancer in childhood, and that has material basis in homozygous or compound heterozygous mutation in the BUB1B gene on chromosome 15q15.

Associated genes (1):
- bub1b (BUB1B, mitotic checkpoint serine/threonine kinase): implicated via orthology, IEA based on BUB1B (Hsa), Bub1b (Mmu)

Identifier: DOID:0080141
Synonyms: chromosomal mosaicism due to mitotic instability; instability mitotic non disjunction syndrome; MVA1; MVA syndrome
Parent terms: is a autosomal recessive disease; is a mosaic variegated aneuploidy syndrome
